# absent branchial arch

Organism: Xenopus laevis
Source: Xenbase phenotype annotations

Absence of branchial arch.

Genes whose perturbation gives this phenotype (2):
- bmpr1b.L (bone morphogenetic protein receptor type 1B L homeolog): morpholino injection PMID:26780949
- bmpr1b.S (bone morphogenetic protein receptor type 1B S homeolog): morpholino injection PMID:26780949

Identifier: XPO:0125385
Synonyms: missing branchial arch
